Organism: Xenopus tropicalis
Source: Alliance of Genome Resources disease annotations
Evidence codes: IEA electronic annotation

Associated genes (54):
- hif1a (hypoxia inducible factor 1 subunit alpha): marker via orthology, IEA based on Hif1a (Rno)
- eif2s1 (eukaryotic translation initiation factor 2 subunit alpha): implicated via orthology, IEA based on Eif2s1 (Rno)
- cat.2 (catalase, gene 2): marker via orthology, IEA based on Cat (Rno)
- LOC101731406 (urokinase plasminogen activator surface receptor-like): marker via orthology, IEA based on PLAUR (Hsa)
- mif (macrophage migration inhibitory factor): marker via orthology, IEA based on Mif (Rno)
- LOC105946938 (interleukin-1 beta-like): marker via orthology, IEA based on Il1b (Rno)
- LOC101731336 (urokinase plasminogen activator surface receptor-like): marker via orthology, IEA based on PLAUR (Hsa)
- gstt1 (glutathione S-transferase theta 1): implicated via orthology, IEA based on GSTT1 (Hsa)
- cat (catalase, gene 1): marker via orthology, IEA based on Cat (Rno)
- c6 (complement C6, gene 1): implicated via orthology, IEA based on C6 (Rno)
- mmp9.2 (matrix metallopeptidase 9 gene 2): marker via orthology, IEA based on Mmp9 (Rno)
- ace (angiotensin I converting enzyme): implicated via orthology, IEA based on ACE (Hsa) | marker via orthology, IEA based on ACE (Hsa)
- cyp3a4 (cytochrome P450 family 3 subfamily A member 4, gene 1): implicated via orthology, IEA based on CYP3A4 (Hsa)
- pcna (proliferating cell nuclear antigen): marker via orthology, IEA based on Pcna (Rno)
- otc (ornithine transcarbamylase): marker via orthology, IEA based on Otc (Rno)
- ca3 (carbonic anhydrase III): marker via orthology, IEA based on Ca3 (Rno)
- cat.3 (catalase, gene 3): marker via orthology, IEA based on Cat (Rno)
- vegfa (vascular endothelial growth factor A): marker via orthology, IEA based on VEGFA (Hsa)
- cxcl8b.2 (C-X-C motif chemokine ligand 8b gene 2): marker via orthology, IEA based on Cxcl2 (Rno)
- slc39a13 (solute carrier family 39 (zinc transporter), member 13): marker via orthology, IEA based on Slc39a13 (Rno)
- uchl5 (ubiquitin C-terminal hydrolase L5): marker via orthology, IEA based on Uchl5 (Rno)
- cldn1 (claudin 1): marker via orthology, IEA based on Cldn1 (Rno)
- psmd14 (proteasome 26S subunit, non-ATPase 14): marker via orthology, IEA based on Psmd14 (Rno)
- myc (MYC proto-oncogene, bHLH transcription factor): marker via orthology, IEA based on MYC (Hsa)
- keap1 (kelch like ECH associated protein 1): marker via orthology, IEA based on KEAP1 (Hsa)
- LOC116412419 (uncharacterized transmembrane protein DDB_G0289901-like): marker via orthology, IEA based on PLAUR (Hsa)
- bhmt (betaine--homocysteine S-methyltransferase): marker via orthology, IEA based on Bhmt (Rno)
- aldh2 (aldehyde dehydrogenase 2 family member): implicated via orthology, IEA based on ALDH2 (Hsa)
- cd59 (CD59 molecule (CD59 blood group)): marker via orthology, IEA based on Cd59b (Rno)
- mtor (mechanistic target of rapamycin kinase): marker via orthology, IEA based on MTOR (Hsa)
- cxcl8a.2 (C-X-C motif chemokine ligand 8a gene 2): marker via orthology, IEA based on Cxcl2 (Rno)
- sod1 (superoxide dismutase 1): implicated via orthology, IEA based on SOD1 (Hsa)
- hamp (hepcidin 1): marker via orthology, IEA based on Hamp (Rno)
- tbxas1 (thromboxane A synthase 1): marker via orthology, IEA based on Tbxas1 (Rno)
- sqstm1 (sequestosome 1): marker via orthology, IEA based on SQSTM1 (Hsa)
- nedd8 (neural precursor cell expressed, developmentally down-regulated 8): marker via orthology, IEA based on NEDD8 (Hsa)
- cebpa (CCAAT enhancer binding protein alpha): marker via orthology, IEA based on Cebpa (Rno)
- fas (Fas cell surface death receptor): marker via orthology, IEA based on FAS (Hsa)
- vegfb (vascular endothelial growth factor B): marker via orthology, IEA based on VEGFA (Hsa)
- cxcl2 (C-X-C motif chemokine ligand 2): marker via orthology, IEA based on Cxcl1 (Rno)
- cav1 (caveolin 1): marker via orthology, IEA based on Cav1 (Rno)
- adipor2 (adiponectin receptor 2): marker via orthology, IEA based on Adipor2 (Rno)
- nfe2l2 (NFE2 like bZIP transcription factor 2): implicated via orthology, IEA based on NFE2L2 (Hsa)
- c6.2 (complement C6, gene 2): implicated via orthology, IEA based on C6 (Rno)
- gstm1 (glutathione S-transferase mu 1): implicated via orthology, IEA based on GSTM1 (Hsa)
- il1b (interleukin 1 beta): marker via orthology, IEA based on Il1b (Rno)
- cps1 (carbamoyl-phosphate synthase 1): marker via orthology, IEA based on Cps1 (Rno)
- LOC100491668 (eukaryotic translation initiation factor 2 subunit 1): implicated via orthology, IEA based on Eif2s1 (Rno)
- il6 (interleukin 6): marker via orthology, IEA based on Il6 (Rno)
- igf2 (insulin like growth factor 2): marker via orthology, IEA based on Igf2 (Rno)
- lpl (lipoprotein lipase): marker via orthology, IEA based on Lpl (Rno)
- ctla4 (cytotoxic T-lymphocyte associated protein 4): implicated via orthology, IEA based on CTLA4 (Hsa)
- tnf (tumor necrosis factor): marker via orthology, IEA based on Tnf (Rno)
- gdnf (glial cell derived neurotrophic factor): marker via orthology, IEA based on GDNF (Hsa)

Further genes annotated to more specific terms (104):
- abcb11.2 (ATP binding cassette subfamily B member 11, gene 2)
- acta2 (actin alpha 2, smooth muscle)
- adipoq (adiponectin, C1Q and collagen domain containing)
- adra2a (adrenoceptor alpha 2A)
- agt (angiotensinogen)
- ahr (aryl hydrocarbon receptor)
- akt1 (AKT serine/threonine kinase 1)
- alb (albumin)
- apcs.2 (amyloid P component, serum, gene 2)
- apcs.3 (amyloid P component, serum gene 1)
- app (amyloid beta precursor protein)
- ar (androgen receptor)
- arrb2 (arrestin beta 2)
- birc2 (baculoviral IAP repeat containing 2)
- bpi (bactericidal permeability increasing protein (provisional))
- bpi5 (bactericidal permeability increasing protein 5)
- bpil (bactericidal permeability increasing protein like)
- c3 (complement C3)
- ccl4 (C-C motif chemokine ligand 4)
- ccl5 (chemokine (C-C motif) ligand 5)
- cd14 (CD14 molecule)
- cd68 (CD68 molecule)
- cnp (2',3'-cyclic nucleotide 3' phosphodiesterase)
- col1a1 (collagen, type I, alpha 1)
- cpt1a (carnitine palmitoyltransferase 1A)
- crp.1 (C-reactive protein, pentraxin-related, gene 1)
- crp.2 (C-reactive protein, pentraxin-related, gene 2)
- ctsb (cathepsin B)
- cyp7a1 (cytochrome P450 family 7 subfamily A member 1)
- ddr1 (discoidin domain receptor tyrosine kinase 1)
- ddr2 (discoidin domain receptor tyrosine kinase 2)
- fabp2 (fatty acid binding protein 2)
- fgf19 (fibroblast growth factor 19)
- foxo1 (forkhead box O1)
- gabrg2 (gamma-aminobutyric acid (GABA) A receptor, gamma 2)
- hmgcr (3-hydroxy-3-methylglutaryl-CoA reductase)
- il18 (interleukin 18 gene 1)
- il18bp (interleukin 18 binding protein)
- jak2 (Janus kinase 2 (a protein tyrosine kinase))
- klf5 (KLF transcription factor 5)
- ldlr (low density lipoprotein receptor)
- lep (leptin)
- LOC100485927 (toll-like receptor 2 type-2)
- LOC100486737 (NACHT, LRR and PYD domains-containing protein 4)
- LOC100487769 (C-reactive protein)
- LOC100489587 (C-reactive protein)
- LOC100489659 (C-reactive protein)
- LOC100489750 (C-reactive protein)
- LOC100490829 (C-reactive protein)
- LOC100491706 (NACHT, LRR and PYD domains-containing protein 14)
- LOC100491968 (complement C3)
- LOC100492134 (complement C3)
- LOC100492966 (A.superbus venom factor 1)
- LOC100493406 (NACHT, LRR and PYD domains-containing protein 12)
- LOC100494645 (C-reactive protein)
- LOC100494743 (intercellular adhesion molecule 5)
- LOC100494903 (intercellular adhesion molecule 5)
- LOC100496716 (interleukin-18)
- LOC100497762 (complement C3)
- LOC100497914 (complement C3)
- LOC101730495 (C-reactive protein)
- LOC101734099 (complement C3)
- LOC105946710 (C-C motif chemokine 4 homolog)
- LOC108644478 (NACHT, LRR and PYD domains-containing protein 14)
- LOC108644479 (C-reactive protein)
- LOC108646250 (complement C3)
- lrp1 (LDL receptor related protein 1)
- MGC108147 (MGC108147 protein)
- MGC89056 (MGC89056 protein)
- mmp13l (matrix metallopeptidase 13 (collagenase 3) like)
- mthfr (methylenetetrahydrofolate reductase (NAD(P)H))
- nfkb1 (nuclear factor of kappa light polypeptide gene enhancer in B-cells 1)
- nfkbia (NFKB inhibitor alpha)
- nlrp12 (NACHT, LRR and PYD domains-containing protein 12)
- nlrp3l (NACHT, LRR and PYD domains-containing protein 3 like)
- nqo1 (NAD(P)H dehydrogenase, quinone 1)
- nr0b2 (nuclear receptor subfamily 0 group B member 2)
- nr1d1 (nuclear receptor subfamily 1 group D member 1)
- nr1h4 (nuclear receptor subfamily 1 group H member 4)
- ocln (occludin)
- pemt (phosphatidylethanolamine N-methyltransferase)
- ppara (peroxisome proliferator activated receptor alpha)
- ppargc1a (PPARG coactivator 1 alpha)
- ppargc1b (peroxisome proliferator-activated receptor gamma, coactivator 1 beta)
- rela (RELA proto-oncogene, NF-kB subunit)
- ren (renin)
- scarb1 (scavenger receptor class B member 1)
- sell (selectin L)
- serpine1 (serpin peptidase inhibitor, clade E (nexin, plasminogen activator inhibitor type 1), member 1)
- serpinf1 (serpin peptidase inhibitor, clade F (alpha-2 antiplasmin, pigment epithelium derived factor), member 1)
- slc10a1 (solute carrier family 10 (sodium/bile acid cotransporter), member 1)
- smad3 (SMAD family member 3)
- sod2 (superoxide dismutase 2)
- srebf1 (sterol regulatory element binding transcription factor 1)
- srebf2 (sterol regulatory element binding transcription factor 2)
- stat1 (signal transducer and activator of transcription 1)
- tg (thyroglobulin)
- tgfb1 (transforming growth factor beta 1)
- tjp1 (tight junction protein 1)
- tlr2 (toll like receptor 2)
- tlr9 (toll like receptor 9)
- vwf (von Willebrand factor)
- XB5810166 (uncharacterized XB5810166)
- XB5886928 (uncharacterized XB5886928)

Disease: alcohol-associated liver disease
A liver disease resulting from excessive alcohol intake.
Identifier: DOID:0070658
Synonyms: alcoholic liver disease; alcoholic liver diseases; alcohol-related liver disease
Parent terms: is a liver disease; is a Alcohol-Related Disorders
Child terms with annotated genes: metabolic dysfunction and alcohol associated liver disease (63); alcoholic hepatitis (38); alcoholic liver cirrhosis (36)
